# Heart-L2-Capillary Endothelial

Organism: Homo sapiens
Source: Enrichr library Azimuth 2023
Set type: marker genes of a cell type
Resource: https://azimuth.hubmapconsortium.org/

Genes (9):
ABLIM3 ADGRF5 CA4 F8 FABP5 FLT1 IFI27 MGLL RGCC
